# THO complex part of transcription export complex

Organism: Aspergillus nidulans FGSC A4
Source: Gene Ontology annotations
Aspect: cellular component
Evidence codes: IBA biological aspect of ancestor; IEA electronic annotation

The THO complex when it is part of the TREX (TRanscription EXport) complex that is involved in coupling transcription to export of mRNAs to the cytoplasm. In S. cerevisiae, it is composed of four subunits: Hpr1, Tho2, Thp1, and Mft1, while the human complex is composed of 7 subunits.

Genes annotated directly (4):
- ANIA_06175 (uncharacterized protein): part of, IBA; IEA
- ANIA_07013 (THO complex subunit THO1/HPR1): part of, IBA
- ANIA_03651 (WD repeat-containing protein): part of, IBA
- ANIA_02226 (putative THO complex component (Rlr1)): part of, IBA

Identifier: GO:0000445
Synonyms: THO complex part of TREX complex
Parent terms: is a THO complex; part of transcription export complex
